# 16489063-Table2

Organism: Homo sapiens
Source: Harmonizome dataset GeneSigDB Published Gene Signatures
Set type: PubMedID
Association: gene-PubMedID associations by PubMedID of publication reporting gene signature
Measurement: association by data aggregation

Genes (61):
ACADVL, ACVR2B, ACYP1, ADH1B, ANXA1, BRINP3, CCL2, CD19, CDK20, CDKN2AIP, CEBPD, CNGB1, COL1A2, COL3A1, ECE1, EFNB2, FABP5, FCGRT, FGF2, FN1, GPD1, IFI6, IGFBP5, ITM2A, KRT4,
KRT5, LCP2, LUM, MAPK1, MED17, MGAM, MICOS10, NOTCH2NLA, OTUD4, PIGF, POLD4, PRKAG2, PTK7, PTPN18, RNF169, ROCK1, RORA, RPS27A, S100A2, SDHA, SERPINB2, SH3GLB2, SNRPN, SPARC, SPRR1B,
SPRR2C, SPTA1, STK17B, TMSB4X, TRIM22, TSPAN11, U2AF1, VAMP7, WNT10B, XRCC6, ZNF730

Study: PMID:16489063
Link: http://genesigdb.org/genesigdb/signaturedetail.jsp?signatureId=16489063-Table2
